Organism: Homo sapiens
Source: Harmonizome dataset CTD Gene-Chemical Interactions
Set type: chemical
Association: gene-chemical associations by manual literature curation
Measurement: association by literature curation

Genes (31):
CCL2, ICAM1, IL6ST, VCAM1, CD14, AHR, RNF34, IL5, IL4, IL13, NFKBIA, BCL2L1, IL17A, IL1B, MMP9, CCL5, TNF, CXCL8, CCL11, CD86, BCL2, VEGFA, EPAS1, IL12B, IL6,
TGFB1, PTGS2, AGT, RELA, CD40, CD83

Set: BAY 11-7085
Link: http://ctdbase.org/detail.go?type=chem&acc=C416282
